GO term: glycine receptor clustering
Species: Drosophila melanogaster
Database: Gene Ontology annotations
Description: The receptor clustering process in which glycine receptors are localized to distinct domains in the cell membrane.
Identifier: GO:0072579
Parent terms: is a neurotransmitter-gated ion channel clustering; part of postsynaptic membrane organization
Aspect: biological process
Evidence codes: IBA biological aspect of ancestor

Genes annotated directly (1):
- cin (cinnamon): involved in, IBA
